Organism: Homo sapiens
Source: miEAA, NPInter mature

microRNAs (16):
- hsa-miR-760
- hsa-miR-218-1-3p
- hsa-miR-346
- hsa-miR-423-5p
- hsa-miR-18a-3p
- hsa-miR-18b-5p
- hsa-miR-362-5p
- hsa-miR-455-3p
- hsa-miR-3184-3p
- hsa-miR-6504-3p
- hsa-miR-3064-3p
- hsa-miR-382-5p
- hsa-miR-1249-3p
- hsa-miR-4735-5p
- hsa-miR-149-3p
- hsa-miR-296-3p

microRNA set: TYMP
